# eye development (GO:0001654)

Organism: Drosophila melanogaster
Source: FlyEnrichr library GO Biological Process 2018
Set type: genes annotated to a Gene Ontology biological process

Genes (139):
- a (arc)
- Abl (Abl tyrosine kinase)
- Afti (Aftiphilin)
- Amun (amun)
- aop (anterior open)
- aos (argos)
- AP-1-2beta (Adaptor Protein complex 1/2, beta subunit)
- AP-1gamma (Adaptor Protein complex 1, gamma subunit)
- AP-1mu (Adaptor Protein complex 1, mu subunit)
- AP-1sigma (Adaptor Protein complex 1, sigma subunit)
- Arf1 (ADP ribosylation factor 1)
- Arf4 (ADP ribosylation factor 4)
- Atx2 (Ataxin-2)
- Awh (Arrowhead)
- bchs (blue cheese)
- boi (brother of ihog)
- Bro (Brother)
- capt (capulet)
- caz (cabeza)
- Chc (Clathrin heavy chain)
- Chi (Chip)
- chn (charlatan)
- ci (cubitus interruptus)
- cic (capicua)
- cindr (CIN85 and CD2AP related)
- CkIIalpha (casein kinase IIalpha)
- cno (canoe)
- dac (dachshund)
- dally (division abnormally delayed)
- dan (distal antenna)
- danr (distal antenna-related)
- Delta (delta)
- dlp (dally-like)
- Doa (Darkener of apricot)
- Dref (DNA replication-related element factor)
- Dronc (Death regulator Nedd2-like caspase)
- ds (dachsous)
- E(spl)m3-HLH (Enhancer of split m3, helix-loop-helix)
- E(spl)m5-HLH (Enhancer of split m5, helix-loop-helix)
- E(spl)m7-HLH (Enhancer of split m7, helix-loop-helix)
- E(spl)m8-HLH (Enhancer of split m8, helix-loop-helix)
- E(spl)mbeta-HLH (Enhancer of split mbeta, helix-loop-helix)
- E(spl)mdelta-HLH (Enhancer of split mdelta, helix-loop-helix)
- E(spl)mgamma-HLH (Enhancer of split mgamma, helix-loop-helix)
- Egfr (Epidermal growth factor receptor)
- ena (enabled)
- exd (extradenticle)
- ey (eyeless)
- eya (eyes absent)
- eyg (eyegone)
- fl(2)d (female lethal d)
- fng (fringe)
- fra (frazzled)
- futsch (futsch)
- Gp150 (Gp150)
- Gug (Grunge)
- hh (hedgehog)
- Hipk (Homeodomain interacting protein kinase)
- holn1 (hole-in-one)
- hop (hopscotch)
- hpo (hippo)
- hth (homothorax)
- hyd (hyperplastic discs)
- ihog (interference hedgehog)
- jumu (jumeau)
- kay (kayak)
- Kr (Kruppel)
- Krn (Keren)
- kto (kohtalo)
- l(2)gd1 (lethal (2) giant discs 1)
- Lim1 (LIM homeobox 1)
- LIMK1 (LIM domain kinase 1)
- lin-52 (lin-52)
- lz (lozenge)
- mam (mastermind)
- mbl (muscleblind)
- mbt (mushroom bodies tiny)
- msk (moleskin)
- N (Notch)
- Nckx30C (Nckx30C)
- nej (nejire)
- NetA (Netrin-A)
- NetB (Netrin-B)
- neur (neuralized)
- Nf-YB (Nuclear factor Y-box B)
- nito (spenito)
- nmo (nemo)
- Nup154 (Nucleoporin 154kD)
- Optix (optix)
- Pcyt1 (Phosphocholine cytidylyltransferase 1)
- PDZ-GEF (PDZ domain-containing guanine nucleotide exchange factor)
- peb (pebbled)
- pie (pineapple eye)
- Pink1 (PTEN-induced putative kinase 1)
- Pka-C1 (Protein kinase, cAMP-dependent, catalytic subunit 1)
- puc (puckered)
- Rab11 (Rab11)
- Ras85D (Ras oncogene at 85D)
- RASSF8 (Ras association domain family member 8)
- rdx (roadkill)
- RhoGAP5A (Rho GTPase activating protein at 5A)
- rn (rotund)
- rst (roughest)
- run (runt)
- sca (scabrous)
- Scm (Sex comb on midleg)
- scrib (scribble)
- Ser (Serrate)
- shtd (shattered)
- skd (skuld)
- Skp2 (S-phase kinase-associated protein 2)
- smo (smoothened)
- sna (snail)
- so (sine oculis)
- Sobp (Sine oculis-binding protein)
- spen (split ends)
- Src42A (Src oncogene at 42A)
- Srrm1 (Serine-arginine repetitive matrix 1)
- ssh (slingshot)
- Stat92E (Signal-transducer and activator of transcription protein at 92E)
- Su(var)2-10 (Suppressor of variegation 2-10)
- Syn2 (Syntrophin-like 2)
- Tak1 (TGF-beta activated kinase 1)
- tio (tiptop)
- toe (twin of eyg)
- toy (twin of eyeless)
- Traf4 (TNF-receptor-associated factor 4)
- Trim9 (Tripartite motif containing 9)
- trr (trithorax-related)
- trx (trithorax)
- tsh (teashirt)
- tsr (twinstar)
- unk (unkempt)
- ush (u-shaped)
- Vha100-1 (Vacuolar H[+] ATPase 100kD subunit 1)
- Vps28 (Vacuolar protein sorting 28)
- wds (will die slowly)
- X11L (X11L)
- zen (zerknullt)
